hyperprolinemia type 2
Rattus norvegicus, Rat Genome Database disease ontology annotations

A hyperprolinemia that has material basis in homozygous or compound heterozygous mutation in the pyrroline-5-carboxylate dehydrogenase gene on chromosome 1p36.

Identifier: DOID:0080543
Synonyms: 1 alpha pyrroline-5-carboxylate dehydrogenase deficiency; 1-pyrroline-5-carboxylate dehydrogenase deficiency; deficiency of pyrroline-5-carboxylate reductase; HPII; hyperprolinemia type II; HYRPRO2
Parent terms: is a autosomal recessive disease; is a hyperprolinemia
Evidence codes: ISO sequence orthology; ISS sequence or structural similarity

Genes annotated directly (1):
- Aldh4a1 (aldehyde dehydrogenase 4 family, member A1): ISO from OMIM; ISO from ClinVar PMID:16199547; ISO from CTD PMID:25641190; 1 more
